Set: rho-5
Species: Drosophila melanogaster
Database: FlyEnrichr library GO Molecular Function 2018
Set type: genes annotated to a Gene Ontology molecular function

Genes (141):
- Semp1 (Seminal metalloprotease-1)
- CG30088 (uncharacterized protein)
- CG43336 (uncharacterized protein)
- CG10477 (uncharacterized protein)
- gammaTry (gammaTrypsin)
- CG32523 (uncharacterized protein)
- Phae1 (Phaedra 1)
- CG30025 (uncharacterized protein)
- Prosbeta3 (Proteasome beta3 subunit)
- CG3589 (uncharacterized protein)
- CG17283 (uncharacterized protein)
- CG11670 (uncharacterized protein)
- Prosbeta7 (Proteasome beta7 subunit)
- Dredd (Death related ced-3/Nedd2-like caspase)
- CG4793 (uncharacterized protein)
- Jon44E (Jonah 44E)
- Jon65Aii (Jonah 65Aii)
- Sems (Seminase)
- Usp47 (Ubiquitin specific protease 47)
- CG31265 (uncharacterized protein)
- CG8329 (uncharacterized protein)
- CG31926 (uncharacterized protein)
- CG5863 (uncharacterized protein)
- CG33225 (uncharacterized protein)
- CG11771 (uncharacterized protein)
- SPE (Spatzle-Processing Enzyme)
- CG30082 (uncharacterized protein)
- CG11192 (uncharacterized protein)
- Prosbeta6 (Proteasome beta6 subunit)
- snk (snake)
- CG6508 (uncharacterized protein)
- CG32376 (uncharacterized protein)
- kappaTry (kappaTry)
- CG8586 (uncharacterized protein)
- ndl (nudel)
- CG3355 (uncharacterized protein)
- Damm (Death associated molecule related to Mch2 caspase)
- CG9372 (uncharacterized protein)
- CG6168 (uncharacterized protein)
- CG10104 (uncharacterized protein)
- Jon65Aiv (Jonah 65Aiv)
- CG4914 (uncharacterized protein)
- alphaTry (alphaTrypsin)
- CG8952 (uncharacterized protein)
- Jon25Bi (Jonah 25Bi)
- CG10587 (uncharacterized protein)
- CG11668 (uncharacterized protein)
- Send1 (Spermathecal endopeptidase 1)
- CG12256 (uncharacterized protein)
- CG12951 (uncharacterized protein)
- CG30371 (uncharacterized protein)
- Nep4 (Neprilysin 4)
- CtsL3 (Cathepsin L3)
- ClpX (Caseinolytic protease chaperone subunit)
- CG6048 (uncharacterized protein)
- Fur1 (Furin 1)
- Nct (Nicastrin)
- Prosbeta4 (Proteasome beta4 subunit)
- CG31267 (uncharacterized protein)
- Prosalpha3T (Proteasome alpha3 subunit, Testis-specific)
- UQCR-C1 (Ubiquinol-cytochrome c reductase core protein 1)
- Prosbeta1 (Proteasome beta1 subunit)
- CG14227 (uncharacterized protein)
- CG30288 (uncharacterized protein)
- CG33226 (uncharacterized protein)
- Prosalpha4T2 (Proteasome alpha4 subunit, Testis-specific 2)
- rho (rhomboid)
- l(2)k05911 (lethal (2) k05911)
- CG10469 (uncharacterized protein)
- CG7829 (uncharacterized protein)
- zetaTry (zetaTrypsin)
- gd (gastrulation-defective)
- Mmp2 (Matrix metalloproteinase 2)
- HtrA2 (HTRA2-related serine protease)
- CG18179 (uncharacterized protein)
- CG3700 (uncharacterized protein)
- CG6865 (uncharacterized protein)
- CG4477 (uncharacterized protein)
- CG3795 (uncharacterized protein)
- Send2 (Spermathecal endopeptidase 2)
- CG9676 (uncharacterized protein)
- CG18478 (uncharacterized protein)
- Tace (tace)
- Jon99Fii (Jonah 99Fii)
- Phae2 (Phaedra 2)
- CG3916 (uncharacterized protein)
- CG9673 (uncharacterized protein)
- MP1 (Melanization Protease 1)
- CG13744 (uncharacterized protein)
- Atg4a (Autophagy-related 4a)
- CG33461 (uncharacterized protein)
- CG5860 (uncharacterized protein)
- Fur2 (Furin 2)
- Sras (severas)
- Bace (beta-site APP-cleaving enzyme)
- CG12163
- CtsL1 (Cathepsin L1)
- CG16998 (uncharacterized protein)
- Lon (Lon protease)
- CG4653 (uncharacterized protein)
- Usp7 (Ubiquitin-specific protease 7)
- CG6041 (uncharacterized protein)
- CG17404 (uncharacterized protein)
- UQCR-C2 (Ubiquinol-cytochrome c reductase core protein 2)
- Prosbeta2 (Proteasome beta2 subunit)
- CG11313 (uncharacterized protein)
- CG30083 (uncharacterized protein)
- Pgcl (Pepsinogen C-like)
- CG1299 (uncharacterized protein)
- CG32374 (uncharacterized protein)
- CG32269 (uncharacterized protein)
- CG18735 (uncharacterized protein)
- Prosalpha6T (Proteasome alpha6 subunit, Testis-specific)
- Tasp1 (Taspase 1)
- CG33462 (uncharacterized protein)
- ste24a (prenyl protease type I)
- Atg4b (Autophagy-related 4b)
- CG10663 (uncharacterized protein)
- Sp7 (Serine protease 7)
- CG30289 (uncharacterized protein)
- Jon65Aiii (Jonah 65Aiii)
- CG12133 (uncharacterized protein)
- ste24c (ste24c prenyl protease type I)
- CG31928 (uncharacterized protein)
- Nep2 (Neprilysin 2)
- Jon99Ciii (Jonah 99Ciii)
- CG18180 (uncharacterized protein)
- CtsK1 (Cathepsin K1)
- CG3107 (uncharacterized protein)
- CG30031 (uncharacterized protein)
- Prosalpha4T1 (Proteasome alpha4 subunit, Testis-specific 1)
- CG43335 (uncharacterized protein)
- ste24b (ste24b prenyl protease type I)
- CG7142 (uncharacterized protein)
- CG11529 (uncharacterized protein)
- Prosbeta5 (Proteasome beta5 subunit)
- tld (tolloid)
- CG30287 (uncharacterized protein)
- CG34409 (uncharacterized protein)
- CG3117 (uncharacterized protein)
- CG31266 (uncharacterized protein)
